long QT syndrome 1
Homo sapiens, Alliance of Genome Resources disease annotations

A long QT syndrome that has material basis in dominant inheritance of mutation in the KCNQ1 gene on chromosome 11p15.5-p15.4.

Identifier: DOID:0110644
Synonyms: long QT syndrome, LQT1 subtype; long QT syndrome type 1; LQT1; LQT1 subtype; ventricular fibrillation with prolonged QT interval
Parent terms: is a autosomal dominant disease; is a digenic disease; is a long QT syndrome
Evidence codes: IAGP association of genotype and phenotype; IEA electronic annotation

Associated genes (1):
- KCNQ1 (potassium voltage-gated channel subfamily Q member 1): implicated, IAGP | implicated via orthology, IEA based on Kcnq1 (Mmu)
